Organism: Homo sapiens
Source: miEAA, miRWalk GO mature

microRNAs (33):
- hsa-miR-23b-3p
- hsa-miR-324-3p
- hsa-miR-30a-5p
- hsa-miR-375-3p
- hsa-miR-1229-3p
- hsa-miR-93-5p
- hsa-let-7a-5p
- hsa-miR-98-5p
- hsa-miR-124-3p
- hsa-miR-222-3p
- hsa-miR-9-5p
- hsa-miR-132-3p
- hsa-miR-215-5p
- hsa-miR-103a-3p
- hsa-miR-34a-5p
- hsa-miR-378a-5p
- hsa-miR-192-5p
- hsa-miR-92a-3p
- hsa-miR-199b-5p
- hsa-miR-155-5p
- hsa-miR-615-3p
- hsa-miR-1-3p
- hsa-miR-223-3p
- hsa-miR-484
- hsa-miR-10b-5p
- hsa-miR-373-3p
- hsa-miR-197-3p
- hsa-miR-125b-5p
- hsa-miR-1260b
- hsa-miR-27a-3p
- hsa-miR-93-3p
- hsa-miR-7-5p
- hsa-miR-378a-3p

microRNA set: GO0001779 natural killer cell differentiation
